GO term: aflatoxin metabolic process
Species: Xenopus laevis
Database: Gene Ontology annotations
Description: The chemical reactions and pathways involving aflatoxin, a fungal metabolite found as a contaminant in moldy grains that induces liver cancer. Aflatoxin induces a G to T transversion at codon 249 of p53, leading to its inactivation. Aflatoxin is converted to a chemical carcinogen by P450.
Identifier: GO:0046222
Synonyms: aflatoxin metabolism
Parent terms: is a mycotoxin metabolic process
Aspect: biological process
Evidence codes: IEA electronic annotation

Genes annotated directly: acts upstream of or within, IEA (8):
cyp2b6.L, cyp2f1.S, cyp2f1l.L, cyp2j6l.L, cyp2k4.4.L, cyp2k4.S, cyp2w1l.L, XB5848842.L
